# medulla oblongata alar plate ventricular layer

Organism: Mus musculus
Source: Alliance of Genome Resources curated wild-type expression
Aspect: anatomical structure

Genes expressed here (129):
- Slc27a1 (solute carrier family 27 (fatty acid transporter), member 1): (TS23, RNA in situ) PMID:21267068
- Lmcd1 (LIM and cysteine-rich domains 1): (TS20, RNA in situ) PMID:14516664; (TS23, RNA in situ) PMID:21267068
- Mib1 (MIB E3 ubiquitin protein ligase 1): (TS23, RNA in situ) PMID:21267068
- Pfkm (phosphofructokinase, muscle): (TS23, RNA in situ) PMID:21267068
- Fat3 (FAT atypical cadherin 3): (TS23, RNA in situ) PMID:21267068
- Dclk1 (doublecortin-like kinase 1): (TS23, RNA in situ) PMID:21267068
- Kif1b (kinesin family member 1B): (TS23, RNA in situ) PMID:21267068
- Tnc (tenascin C): (TS23, RNA in situ) PMID:21267068
- Psmd13 (proteasome (prosome, macropain) 26S subunit, non-ATPase, 13): (TS23, RNA in situ) PMID:21267068
- Chd7 (chromodomain helicase DNA binding protein 7): (TS23, RNA in situ) PMID:21267068
- Arhgef4 (Rho guanine nucleotide exchange factor 4): (TS23, RNA in situ) PMID:21267068
- Pla2g7 (phospholipase A2, group VII (platelet-activating factor acetylhydrolase, plasma)): (TS23, RNA in situ) PMID:21267068
- Fgfrl1 (fibroblast growth factor receptor-like 1): (TS23, RNA in situ) PMID:21267068
- Exo1 (exonuclease 1): (TS23, RNA in situ) PMID:21267068
- H2az2 (H2A.Z histone variant 2): (TS23, RNA in situ) PMID:21267068
- Kpna1 (karyopherin subunit alpha 1): (TS23, RNA in situ) PMID:21267068
- Galnt16 (polypeptide N-acetylgalactosaminyltransferase 16): (TS23, RNA in situ) PMID:21267068
- Slc9d1 (solute carrier family 9 member D1): (TS23, RNA in situ) PMID:21267068
- Zfp36l1 (zinc finger protein 36, C3H type-like 1): (TS23, RNA in situ) PMID:21267068
- Hopx (HOP homeobox): (TS23, RNA in situ) PMID:21267068
- Specc1 (sperm antigen with calponin homology and coiled-coil domains 1): (TS23, RNA in situ) PMID:21267068
- Sall3 (spalt like transcription factor 3): (TS23, RNA in situ) PMID:21267068
- Ctbs (chitobiase): (TS23, RNA in situ) PMID:21267068
- Gng12 (guanine nucleotide binding protein (G protein), gamma 12): (TS23, RNA in situ) PMID:21267068
- Pard3b (par-3 family cell polarity regulator beta): (TS23, RNA in situ) PMID:21267068
- Rps27l (ribosomal protein S27-like): (TS23, RNA in situ) PMID:21267068
- Tyms (thymidylate synthase): (TS23, RNA in situ) PMID:21267068
- Unc5b (unc-5 netrin receptor B): (TS23, RNA in situ) PMID:21267068
- Zic1 (zinc finger protein of the cerebellum 1): (TS23, RNA in situ) PMID:21267068
- Abca1 (ATP-binding cassette, sub-family A member 1): (TS23, RNA in situ) PMID:21267068
- Phlpp1 (PH domain and leucine rich repeat protein phosphatase 1): (TS23, RNA in situ) PMID:21267068
- Med25 (mediator complex subunit 25): (TS23, RNA in situ) PMID:21267068
- Emp2 (epithelial membrane protein 2): (TS23, RNA in situ) PMID:21267068
- Birc2 (baculoviral IAP repeat-containing 2): (TS23, RNA in situ) PMID:21267068
- Gsap (gamma-secretase activating protein): (TS23, RNA in situ) PMID:21267068
- Mela (melanoma antigen): (TS23, RNA in situ) PMID:21267068
- Psme3 (proteaseome (prosome, macropain) activator subunit 3 (PA28 gamma, Ki)): (TS23, RNA in situ) PMID:21267068
- Nedd9 (neural precursor cell expressed, developmentally down-regulated gene 9): (TS23, RNA in situ) PMID:21267068
- Adcyap1r1 (adenylate cyclase activating polypeptide 1 receptor 1): (TS23, RNA in situ) PMID:21267068
- Plekha7 (pleckstrin homology domain containing A7): (TS23, RNA in situ) PMID:21267068
- Notch2 (notch 2): (TS23, RNA in situ) PMID:21267068
- Snx5 (sorting nexin 5): (TS23, RNA in situ) PMID:21267068
- Plpp3 (phospholipid phosphatase 3): (TS23, RNA in situ) PMID:21267068
- H2ac19 (H2A clustered histone 19): (TS23, RNA in situ) PMID:21267068
- Ednrb (endothelin receptor type B): (TS23, RNA in situ) PMID:21267068
- Ndrg2 (N-myc downstream regulated gene 2): (TS23, RNA in situ) PMID:21267068
- Rlbp1 (retinaldehyde binding protein 1): (TS23, RNA in situ) PMID:21267068
- Hsd17b4 (hydroxysteroid (17-beta) dehydrogenase 4): (TS23, RNA in situ) PMID:21267068
- Psma3 (proteasome subunit alpha 3): (TS23, RNA in situ) PMID:21267068
- Pou3f3 (POU domain, class 3, transcription factor 3): (TS23, RNA in situ) PMID:21267068
- Acot1 (acyl-CoA thioesterase 1): (TS23, RNA in situ) PMID:21267068
- Ncor2 (nuclear receptor co-repressor 2): (TS23, RNA in situ) PMID:21267068
- Pif1 (PIF1 5'-to-3' DNA helicase): (TS23, RNA in situ) PMID:21267068
- Psat1 (phosphoserine aminotransferase 1): (TS23, RNA in situ) PMID:21267068
- Nbl1 (NBL1, DAN family BMP antagonist): (TS23, RNA in situ) PMID:21267068
- Rad51 (RAD51 recombinase): (TS23, RNA in situ) PMID:21267068
- Mcm2 (minichromosome maintenance complex component 2): (TS23, RNA in situ) PMID:21267068
- Adhfe1 (alcohol dehydrogenase, iron containing, 1): (TS23, RNA in situ) PMID:21267068
- Kcne5 (potassium voltage-gated channel subfamily E regulatory subunit 5): (TS23, RNA in situ) PMID:21267068
- Mgll (monoglyceride lipase): (TS23, RNA in situ) PMID:21267068
- Ide (insulin degrading enzyme): (TS23, RNA in situ) PMID:21267068
- Eps15 (EGFR pathway substrate 15): (TS20, RNA in situ) PMID:7566980
- Grb10 (growth factor receptor bound protein 10): (TS23, RNA in situ) PMID:21267068
- Pcx (pyruvate carboxylase): (TS23, RNA in situ) PMID:21267068
- Ninj1 (ninjurin 1): (TS23, RNA in situ) PMID:21267068
- Acox1 (acyl-Coenzyme A oxidase 1, palmitoyl): (TS23, RNA in situ) PMID:21267068
- A130088B03Rik (RIKEN cDNA A130088B03 gene): (TS23, RNA in situ) PMID:21267068
- Pbxip1 (pre B cell leukemia transcription factor interacting protein 1): (TS23, RNA in situ) PMID:21267068
- P2rx4 (purinergic receptor P2X, ligand-gated ion channel 4): (TS23, RNA in situ) PMID:21267068
- Serinc5 (serine incorporator 5): (TS23, RNA in situ) PMID:21267068
- Fgf15 (fibroblast growth factor 15): (TS23, RNA in situ) PMID:21267068
- Aldh6a1 (aldehyde dehydrogenase family 6, subfamily A1): (TS23, RNA in situ) PMID:21267068
- Ncapg (non-SMC condensin I complex, subunit G): (TS23, RNA in situ) PMID:21267068
- Exosc7 (exosome component 7): (TS23, RNA in situ) PMID:21267068
- Slc1a3 (solute carrier family 1 (glial high affinity glutamate transporter), member 3): (TS23, RNA in situ) PMID:21267068
- Rdh5 (retinol dehydrogenase 5): (TS23, RNA in situ) PMID:21267068
- Jam3 (junction adhesion molecule 3): (TS23, RNA in situ) PMID:21267068
- Myo10 (myosin X): (TS23, RNA in situ) PMID:21267068
- Lrp2 (low density lipoprotein receptor-related protein 2): (TS23, RNA in situ) PMID:21267068
- Etv5 (ets variant 5): (TS23, RNA in situ) PMID:21267068
- Pimreg (PICALM interacting mitotic regulator): (TS23, RNA in situ) PMID:21267068
- Crym (crystallin, mu): (TS23, RNA in situ) PMID:21267068
- Abtb2 (ankyrin repeat and BTB domain containing 2): (TS23, RNA in situ) PMID:21267068
- Gpt2 (glutamic pyruvate transaminase (alanine aminotransferase) 2): (TS23, RNA in situ) PMID:21267068
- Firre (functional intergenic repeating RNA element): (TS23, RNA in situ) PMID:21267068
- Atp6v1b1 (ATPase, H+ transporting, lysosomal V1 subunit B1): (TS23, RNA in situ) PMID:21267068
- Iqsec1 (IQ motif and Sec7 domain 1): (TS23, RNA in situ) PMID:21267068
- Ppt1 (palmitoyl-protein thioesterase 1): (TS23, RNA in situ) PMID:21267068
- Serpine2 (serine (or cysteine) peptidase inhibitor, clade E, member 2): (TS23, RNA in situ) PMID:21267068
- Add3 (adducin 3): (TS23, RNA in situ) PMID:21267068
- Prox1 (prospero homeobox 1): (TS23, RNA in situ) PMID:21267068
- Notch1 (notch 1): (TS23, RNA in situ) PMID:21267068
- Cd9 (CD9 antigen): (TS23, RNA in situ) PMID:21267068
- Itgb8 (integrin beta 8): (TS23, RNA in situ) PMID:21267068
- Klhl5 (kelch-like 5): (TS23, RNA in situ) PMID:21267068
- Mpdz (multiple PDZ domain crumbs cell polarity complex component): (TS23, RNA in situ) PMID:21267068
- A630052C17Rik (RIKEN cDNA A630052C17 gene): (TS23, RNA in situ) PMID:21267068
- Vps37b (vacuolar protein sorting 37B): (TS23, RNA in situ) PMID:21267068
- Gramd1c (GRAM domain containing 1C): (TS23, RNA in situ) PMID:21267068
- Sox9 (SRY (sex determining region Y)-box 9): (TS23, RNA in situ) PMID:21267068
- Tead2 (TEA domain family member 2): (TS23, RNA in situ) PMID:21267068
- Zfp945 (zinc finger protein 945): (TS23, RNA in situ) PMID:21267068
- Nherf1 (NHERF family PDZ scaffold protein 1): (TS23, RNA in situ) PMID:21267068
- Msx3 (msh homeobox 3): (TS23, RNA in situ) PMID:21267068
- Nrarp (Notch-regulated ankyrin repeat protein): (TS23, RNA in situ) PMID:21267068
- Ltbp3 (latent transforming growth factor beta binding protein 3): (TS23, RNA in situ) PMID:21267068
- Cybrd1 (cytochrome b reductase 1): (TS23, RNA in situ) PMID:21267068
- Bicd2 (BICD cargo adaptor 2): (TS23, RNA in situ) PMID:21267068
- Pdpn (podoplanin): (TS23, RNA in situ) PMID:21267068
- Ptpn4 (protein tyrosine phosphatase, non-receptor type 4): (TS23, RNA in situ) PMID:21267068
- Mlc1 (megalencephalic leukoencephalopathy with subcortical cysts 1 homolog (human)): (TS23, RNA in situ) PMID:21267068
- Bub1b (BUB1B, mitotic checkpoint serine/threonine kinase): (TS23, RNA in situ) PMID:21267068
- Cyp2j9 (cytochrome P450, family 2, subfamily j, polypeptide 9): (TS23, RNA in situ) PMID:21267068
- Lrp1 (low density lipoprotein receptor-related protein 1): (TS23, RNA in situ) PMID:21267068
- Ckm (creatine kinase, muscle): (TS23, RNA in situ) PMID:21267068
- Tgif2 (TGFB-induced factor homeobox 2): (TS23, RNA in situ) PMID:21267068
- Tmem138 (transmembrane protein 138): (TS23, RNA in situ) PMID:21267068
- Prokr1 (prokineticin receptor 1): (TS23, RNA in situ) PMID:21267068
- Epdr1 (ependymin related 1): (TS23, RNA in situ) PMID:21267068
- F3 (coagulation factor III, tissue factor): (TS23, RNA in situ) PMID:21267068
- Rassf4 (Ras association (RalGDS/AF-6) domain family member 4): (TS23, RNA in situ) PMID:21267068
- Kcnmb4 (potassium large conductance calcium-activated channel, subfamily M, beta member 4): (TS23, RNA in situ) PMID:21267068
- Aldoc (aldolase C, fructose-bisphosphate): (TS23, RNA in situ) PMID:21267068
- Ecm2 (extracellular matrix protein 2, female organ and adipocyte specific): (TS23, RNA in situ) PMID:21267068
- Socs4 (suppressor of cytokine signaling 4): (TS23, RNA in situ) PMID:21267068
- Glis3 (GLIS family zinc finger 3): (TS23, RNA in situ) PMID:21267068
- Actl6a (actin-like 6A): (TS23, RNA in situ) PMID:21267068
- Nwd1 (NACHT and WD repeat domain containing 1): (TS23, RNA in situ) PMID:21267068
- Gli2 (GLI-Kruppel family member GLI2): (TS23, RNA in situ) PMID:21267068

Identifier: EMAPA:17556
Parent terms: is a medulla oblongata ventricular layer; part of medulla oblongata alar plate
